GO term: notochord development
Species: Danio rerio
Database: Gene Ontology annotations
Description: The process whose specific outcome is the progression of the notochord over time, from its formation to the mature structure. The notochord is a mesoderm-derived structure located ventral of the developing nerve cord. In vertebrates, the notochord serves as a core around which other mesodermal cells form the vertebrae. In the most primitive chordates, which lack vertebrae, the notochord persists as a substitute for a vertebral column.
Identifier: GO:0030903
Parent terms: is a embryonic organ development
Child terms with annotated genes: notochord morphogenesis (26); notochord cell differentiation (12)
Aspect: biological process
Evidence codes: IGI genetic interaction; IMP mutant phenotype

Genes annotated directly (26):
- cdh7a (cadherin 7a): acts upstream of or within, IMP PMID:18665394
- col11a1a (collagen, type XI, alpha 1a): acts upstream of or within, IMP PMID:32872105
- copb1 (coat protein complex I subunit beta 1): acts upstream of or within, IMP PMID:15469843; IMP PMID:9007233
- ctps1a (CTP synthase 1a): acts upstream of or within, IMP PMID:30241946
- ctps1b (CTP synthase 1b): acts upstream of or within, IGI with ZFIN:ZDB-MRPHLNO-190204-1, ZFIN:ZDB-MRPHLNO-190204-2 PMID:30241946; IMP PMID:30241946
- egfl6 (EGF like domain multiple 6): acts upstream of or within, IMP PMID:25952972
- fas (Fas cell surface death receptor): acts upstream of or within, IGI with ZFIN:ZDB-MRPHLNO-141103-3, ZFIN:ZDB-MRPHLNO-141103-4 PMID:25071022; IGI with ZFIN:ZDB-MRPHLNO-141103-5, ZFIN:ZDB-MRPHLNO-141103-6 PMID:25071022; IMP PMID:25071022
- fgf8a (fibroblast growth factor 8a): acts upstream of or within, IGI with tdgf1 PMID:14651930
- foxh1 (forkhead box H1): acts upstream of or within, IMP PMID:9007234
- fstl1a (follistatin like 1a): acts upstream of or within, IGI with ZFIN:ZDB-MRPHLNO-090909-6, ZFIN:ZDB-MRPHLNO-090909-7 PMID:18948415
- fstl1b (follistatin like 1b): acts upstream of or within, IGI with ZFIN:ZDB-MRPHLNO-090909-6, ZFIN:ZDB-MRPHLNO-090909-7 PMID:18948415
- hps5 (HPS5 biogenesis of lysosomal organelles complex 2 subunit 2): acts upstream of or within, IMP PMID:9007234
- lamc1 (laminin subunit gamma 1): acts upstream of or within, IMP PMID:9007233; IMP PMID:9007234; IMP PMID:9007241
- loxl5b (lysyl oxidase-like 5b): acts upstream of or within, IGI with ZFIN:ZDB-MRPHLNO-070818-1, ZFIN:ZDB-MRPHLNO-070919-4 PMID:17543297; IGI with ZFIN:ZDB-MRPHLNO-070818-2, ZFIN:ZDB-MRPHLNO-070919-4 PMID:17543297; IGI with ZFIN:ZDB-MRPHLNO-070818-3, ZFIN:ZDB-MRPHLNO-070919-5 PMID:17543297; IGI with ZFIN:ZDB-MRPHLNO-070919-4, ZFIN:ZDB-MRPHLNO-070919-6 PMID:17543297
- mib1 (MIB E3 ubiquitin protein ligase 1): acts upstream of or within, IMP PMID:9007234
- pappa2 (pappalysin 2): acts upstream of or within, IMP PMID:25236600
- pkd2l1 (polycystic kidney disease 2-like 1): acts upstream of or within, IMP PMID:37016154
- slc2a10 (solute carrier family 2 member 10): acts upstream of or within, IMP PMID:22116938
- tbx2b (T-box transcription factor 2b): acts upstream of or within, IMP PMID:16033799
- tbxta (T-box transcription factor Ta): acts upstream of or within, IMP PMID:17717538; IMP PMID:9007234
- tdgf1 (teratocarcinoma-derived growth factor 1): acts upstream of or within, IGI with fgf8a PMID:14651930
- vangl2 (VANGL planar cell polarity protein 2): involved in, IMP PMID:9007234
- vwa8 (von Willebrand factor A domain containing 8): acts upstream of or within, IMP PMID:34660594
- wnt8a (wingless-type MMTV integration site family, member 8a): acts upstream of or within, IGI with ZFIN:ZDB-MRPHLNO-050509-2 PMID:15772132; IGI with ZFIN:ZDB-GENO-980202-1488, ZFIN:ZDB-MRPHLNO-060130-10, ZFIN:ZDB-MRPHLNO-060130-7, ZFIN:ZDB-MRPHLNO-060130-8 PMID:16216234; IMP PMID:16216234
- znf219 (zinc finger protein 219): acts upstream of or within, IMP PMID:24155663
- zyg11 (zyg-11 family member, cell cycle regulator): acts upstream of or within, IMP PMID:32738032

Further genes annotated to more specific terms (25):
atp6v0ca fbn3 col27a1b lmx1bb cfap20 pacsin3 bmpr2a b4galt1 uts2r3 col15a1a dla ccdc57 gon4lb npc2.1 dstyk col27a1a cav1 emilin3b ppp1r35 vps18 emilin3a stat3 npc1 inppl1a crim1
